GO term: guanidinobutyrase activity
Species: Pseudomonas aeruginosa PAO1
Database: Gene Ontology annotations
Description: Catalysis of the reaction: 4-guanidinobutanoate + H2O = 4-aminobutanoate + urea.
Identifier: GO:0047971
Parent terms: is a hydrolase activity, acting on carbon-nitrogen (but not peptide) bonds, in linear amidines
Aspect: molecular function
Evidence codes: EXP inferred from experiment; IBA biological aspect of ancestor; IDA direct assay; IEA electronic annotation

Genes annotated directly (2):
- gbuA (guanidinobutyrase): enables, EXP PMID:12029055; EXP PMID:21600989; IDA PMID:3141581; IEA; 1 more
- gpuA (guanidinopropionase): enables, IBA
